Organism: Homo sapiens
Source: GenCC gene-disease validity submissions

Genes (1):
- KCND3 (potassium voltage-gated channel subfamily D member 3): limited (autosomal dominant, Genomics England PanelApp)

Disease: Brugada syndrome 9
Identifier: MONDO:0014621
